Therapeutic Target Database, literature-reported target

Drugs by highest clinical status
Terminated: TH-9229 (modulator)
Investigative: CPU-228 (modulator)

Function: The isoform alpha-1E gives rise to R-type calcium currents. R-type calcium channels belong to the 'high-voltage activated' (HVA) group and are blocked by nickel. They are however insensitive to dihydropyridines (DHP). Calcium channels containing alpha-1E subunit could be involved in the modulation of firing patterns of neurons which is important for information processing. Voltage-sensitive calcium channels (VSCC) mediate the entry of calcium ions into excitable cells and are also involved in a variety of calcium-dependent processes, including muscle contraction, hormone or neurotransmitter release, gene expression, cell motility, cell division and cell death.
Class: Voltage-gated ion channel
Synonyms: Voltage-gated calcium channel subunit alpha Cav2.3; Voltage-gated calcium channel alpha subunit Cav2.3; Voltage-dependent R-type calcium channel subunit alpha-1E; Voltage-dependent R-type calcium channel; R-type voltage-gated calcium channel; Class E voltage-gated calcium channel; Calcium channel, Ltype, alpha-1 polypeptide, isoform 6; Calcium channel, L type, alpha-1 polypeptide, isoform 6; CACNL1A6; CACH6; Brain calcium channel II; BII
Gene: CACNA1E
Target: Voltage-gated calcium channel alpha Cav2.3 (CACNA1E)
